Disease: diffuse alopecia areata
Species: Rattus norvegicus
Database: Rat Genome Database disease ontology annotations
Description: An alopecia areata that involves diffuse loss of hair over the whole scalp.
Identifier: DOID:0060157
Synonyms: alopecia celsi; Cazenave's vitiligo; Celsus' Vitiligo; diffuse alopecia; Jonston's Alopecia; marginal alopecia
Parent terms: is a alopecia areata
Evidence codes: ISO sequence orthology

Genes annotated directly (7):
- Asxl3 (ASXL transcriptional regulator 3): ISO from ClinVar PMID:25741868
- Atp1a3 (ATPase Na+/K+ transporting subunit alpha 3): ISO from ClinVar PMID:14499619
- Cd3g (CD3 gamma subunit of T-cell receptor complex): ISO from ClinVar PMID:28492532
- Ghsr (growth hormone secretagogue receptor): ISO from ClinVar PMID:14715843
- Slc6a8 (solute carrier family 6 member 8): ISO from ClinVar PMID:16738945
- Tp63 (tumor protein p63): ISO from ClinVar PMID:25741868
- Ugp2 (UDP-glucose pyrophosphorylase 2): ISO from ClinVar PMID:25741868
